# autosomal dominant dyskeratosis congenita 6

Organism: Xenopus tropicalis
Source: Alliance of Genome Resources disease annotations
Evidence codes: IEA electronic annotation

A dyskeratosis congenita that has material basis in an autosomal dominant mutation of ACD on chromosome 16q22.1.

Associated genes (1):
- acd (ACD shelterin complex subunit and telomerase recruitment factor): implicated via orthology, IEA based on ACD (Hsa)

Identifier: DOID:0070023
Synonyms: ACD-RELATED SHORT TELOMERE SYNDROME; DKCA6
Parent terms: is a Autosomal Dominant Dyskeratosis Congenita
